Hereditary macular coloboma
Homo sapiens, DisGeNET, curated associations

UMLS: C1852767
Class: Congenital Abnormality

Associated genes (5):
- NMNAT1 (nicotinamide nucleotide adenylyltransferase 1): score 0.40; CTD; 1 papers
- PAX6 (paired box 6): score 0.30; ORPHANET; 2 papers
- SALL2 (spalt like transcription factor 2): score 0.30; ORPHANET; 1 papers
- FZD5 (frizzled class receptor 5): score 0.30; ORPHANET; 1 papers
- ABCB6 (ATP binding cassette subfamily B member 6 (LAN blood group)): score 0.30; ORPHANET; 1 papers
